Organism: Synechococcus elongatus PCC 7942
Source: iModulonDB, dataset elprecise300
Method: independent component analysis of an RNA expression compendium
Expression variance explained: 0.17%

Member genes:
- Synpcc7942_0034
- Synpcc7942_0767
- Synpcc7942_B2625

iModulon: SG_2 iModulon
Category: single_gene
